# Opsins

Organism: Homo sapiens
Source: Enrichr library Reactome Pathways 2024
Set type: genes taking part in a curated pathway
Resource: https://reactome.org/download-data

Genes (9):
- OPN1LW (opsin 1, long wave sensitive)
- OPN1MW (opsin 1, medium wave sensitive)
- OPN1SW (opsin 1, short wave sensitive)
- OPN3 (opsin 3)
- OPN4 (opsin 4)
- OPN5 (opsin 5)
- RGR (retinal G protein coupled receptor)
- RHO (rhodopsin)
- RRH (retinal pigment epithelium-derived rhodopsin homolog)
